ZNF391 (zinc finger protein 391)
Homo sapiens, ChEA3 tissue library, fibroblast

Content: genes co-expressed with the factor in samples of this tissue

Co-expressed genes (300):
MYL6BP1, CCNQP1, RP11-513D4.1, RP11-438P9.1, NANOGNBP2, RP11-301M17.2, TAS2R5, MYF6, ZSCAN12P1, RP11-640M9.4, RP11-815I22.1, RP11-1167A19.6, NUTF2P6, PRM3, SPACDR, MED28P5, H3-4, RARS1P1, LINC03041, HMGCS1, HSPB3, RP11-764I5.1, RP11-51L5.7, RP11-132M7.2, KRT18P60,
DNAAF11, CDC25C, AC087392.1, GGTLC2, RP1-223D17.1, RP4-631H13.5, AGO1, TCTN2, RP4-612C19.2, RP11-1212A22.7, RUNX1T1, PCDH11X, POGZ, UBL4B, DPPA2, RP11-666F17.2, ARMC10P1, VWA3A, CTD-2561J22.2, TSPYL3, PRDM5, CALR4P, RAVER2, AC093106.6, TCL1B,
EPHX2, CATSPER2P1, MLLT10, ZNF204P, RP11-50D9.1, TPTEP1, CTB-1144G6.5, VASH2, IL27, AGTPBP1, MACROD2, FGFR2, ZNF24, NLGN4X, ZSCAN2, RAB11FIP4, ARHGAP8, GOT2P2, GABRB3, ADD2, ESRP1, CCNB1IP1, LIN28B, IQGAP2, RP11-12D5.5,
PIGHP1, MAP6, SH3GL3, NANOG, CRIPTO, BMS1, AASS, TRIM24, RPL3P13, RP11-38G5.3, L1TD1, CXADR, CDC7, F11R, GRTP1, GCNT2, FDFT1, HOOK1, RP11-454P7.1, LRATD2, TMEM170A, RPA4, NASP, HMGN1P35, DUSP16,
TESMIN, PTPN2P1, RP1-212G6.4, PLEKHH1, JARID2, ZDHHC23, RP11-142L4.3, SINHCAF, SLC10A4, MBTD1, ZFP42, P2RY1, SYNGR3, SERBP1P3, TERF1, WNK3, B3GAT1, GRIP1, NVL, ATCAY, CORO2A, RBM22P5, SCG3, FAM169A, TRIM71,
CECR2, JPH1, POLR3G, DSC2, RP5-862P8.2, DBIP1, RP1-232L24.1, IFT70A, TC2N, FHDC1, USP44, LIN28A, SACK1F, PROM1, FCMR, RP11-213G2.3, HNRNPCL2, RP11-278I4.1, AC090018.1, ADGRV1, HMGN2P24, IDH1, PPIG, FIRRM, TMEM97,
TEX21P, PRKCQ, CTD-3145H4.1, MTND4LP7, KCNT2, MTND3P23, TUNAR, TPD52, TET1, HAUS6, CRIP3, PANK1, PGBD5, JMJD1C, RIMKLB, CGNL1, KLHL23, RNF138, MAL2, BPTF, VWDE, SEMA6A, EPHA1, ZNF738, LCK,
IGF2BP2, MYO5C, ALOX12P2, SALL4, DSG2, AC125232.1, CCDC88C, IGF2BP1, EIF4A1P8, SYT13, ARHGEF35, GRID2, MRPL45, KYAT1, PROK2, ZNF300P1, CCDC172, RBM47, PHC1, FZD3, STK26, ZNF69, CACUL1, MYCN, DCP2,
PASK, SLC47A1, PRKX, USP28, C1orf141, DPP10, GLDC, PRAMEF31P, SALL2, KLKB1, PIM2, CTNNA2, LRRN1, BEND4, TUBB2B, ARFGEF3, SEPHS1, ACRV1, RP11-313J2.1, FCF1P2, SMARCC1, IGDCC3, AC006326.3, NKAIN1, GNG4,
ACVR2B, ANAPC1, ZFHX2, RP11-702H23.2, TAS2R15P, RP11-851M3.1, SYT6, KLF2P2, CACNA1B, CKMT1B, CHD7, SLC7A3, PROKR1, CKMT1A, NPM1, LLGL2, PPAT, CAMKV, SORL1, PSIP1, ADAD2, CHST4, TDRKH, PPP1R3B, AIF1L,
PTPRZ1, STRBP, RP11-478C6.6, ZKSCAN4, KNOP1, RP11-1042B17.1, PTBP3, NPIPA3, CCDC141, RPL7P33, ADPRM, TICRR, TMEM14EP, KDF1, CTD-2410N18.1, COBL, DENND1C, ZNF525, CHML, ENTREP1, ORC2, IL17RD, KIF21B, CLDN10, UNC13A,
NUDT10, ARL6IP1P1, C13orf42, HMGB3, CTD-3233P19.8, VRTN, AL355480.1, NR6A1, STK24P1, IGF2BP3, UGT8, BSPRY, CBX2, FNBP1L, CUX2, SDHDP1, CALB1, AK4, SET, ZBTB44, EPCAM, TUBA8, RFX5, DBT, ARID3B
